Organism: Homo sapiens
Source: Enrichr library PFOCR Pathways 2023
Set type: genes read from a pathway figure of a published paper
Resource: https://pfocr.wikipathways.org/

Genes (9):
- STAT3 (signal transducer and activator of transcription 3)
- MTOR (mechanistic target of rapamycin kinase)
- SIRT4 (sirtuin 4)
- KLF4 (KLF transcription factor 4)
- ARG1 (arginase 1)
- GNPAT (glyceronephosphate O-acyltransferase)
- TRIM21 (tripartite motif containing 21)
- FASN (fatty acid synthase)
- ACAT1 (acetyl-CoA acetyltransferase 1)

Gene set: PMC7874138 F3
Study: PMC7874138
